Gene list: Increased Thigmotaxis MP:0002797
Species: Mus musculus
Database: Enrichr library MGI Mammalian Phenotype Level 4 2024
Set type: genes associated with a phenotype
Resource: http://www.informatics.jax.org/

Genes (112):
Ophn1, Pdxp, Hcn1, Atp1a3, Baiap3, Hnrnph2, Kcnh5, Gbx1, Gnao1, Gal3st1, Kmo, Grn, Ntrk2, Csmd1, Son, Lrp5, Cacna1c, Sipa1l1, Csmd3, Myg1, L1cam, Drd1, Ddc, Shank2, Ppargc1a,
Dhdds, Mir592, Htt, Supt16, Crhbp, Krtap1-3, Cbarp, Nab2, Art1, Slc6a3, Pdlim4, Rsph9, Gpr26, Cplx2, Efna5, Cmya5, Trip13, Abi3bp, Kcnt1, Src, Chd8, Bltp1, Syce1, Urb1, Stxbp1,
Sez6l, Lrrtm1, Acvr2a, Wwox, Arid4b, Apoe, Atat1, Scn1a, Mras, Htr1a, Neurod2, Nlgn3, Elfn2, Fshr, Prss12, Hnrnpd, Rims3, Shank3, Pepd, Efr3b, Xrcc5, Slc6a2, Akap11, Dpp9, Trappc9,
S100a10, Gad2, Chd6, Ehmt1, Dnajc30, Ttbk1, Snap25, Rnf180, Gabra2, Srr, Wfs1, Camk2a, Prkn, Npepps, Slc25a12, Kif13a, Cacna1e, Nlgn2, Spred1, Slitrk2, Dpp8, Lrrc17, Septin14, Gatad2b, Disc1,
Bbs4, App, Dlgap3, Nrros, Lrrc4b, Cnot3, Tbx1, Cpe, Lrrc7, Ucn, Esr2, Arhgef9
